# chronic atrial and intestinal dysrhythmia

Organism: Homo sapiens
Source: Alliance of Genome Resources disease annotations
Evidence codes: IAGP association of genotype and phenotype

A syndrome characterized by a unique combination of cardiac arrhythmias and intestinal pseudo-obstruction. It has material basis in the mutated SGOL1 protein. Distinctive clinical features include atrial dysrhythmias, sick sinus syndrome (SSS) and valve anomalies and chronic intestinal pseudo-obstruction (CIPO).

Associated genes (1):
- SGO1 (shugoshin 1): implicated, IAGP

Identifier: DOID:0060339
Synonyms: CAID; CAID syndrome
Parent terms: is a intestinal pseudo-obstruction; is a heart disease; is a syndrome; is a Cardiac Arrhythmias
